Organism: Saccharomyces cerevisiae S288C
Source: Saccharomyces Genome Database phenotype annotations

Genes whose perturbation gives this phenotype (1):
- JEN1 (monocarboxylate/H+ symporter): overexpression, classical genetics PMID:20861301

Phenotype: resistance to chemicals: decreased (hydrogenselenite)
Parent terms: is a resistance to chemicals: decreased
